Organism: Homo sapiens
Source: Enrichr library NCI-60 Cancer Cell Lines
Set type: genes highly expressed in a cancer cell line relative to other lines
Resource: http://biogps.org/downloads/

Genes (336):
RPS27A TMEM254 NOAZFP RNF11 ITGA4 LOC100288387 DPYD PRNP EEA1 NAV3 STAM2 C1orf50 TVP23B TMA16 CRIPT TIMP3 CLDND1 EMC2 GRAMD1C MBIP FBXL5 TMEM231 TFPI BTRC ZNF37BP
CXCL8 ELOVL4 RBM7 NUCKS1 PRKAA1 RBM3 SPCS3 PSG1 ZNF226 LEPR RPL7 FCHSD2 GATA6 KLF9 PRPF18 WDR1 SLC24A1 TBCCD1 SMURF2 ABCA1 SRGN ZNF83 UBE2W BLZF1 HMGXB4
SS18 PAPOLA TPST1 ZNF484 AGA ZEB1 ANKRD36 GTF2H5 PLAG1 ADAM12 SLC24A3 FAP CLSTN2 MACIR CAVIN2 TRA2B CCNG2 PPARD DNAJC24 LOX SMC3 ZNF432 WIPF1 NMT2 SLC22A4
C6orf120 ARHGAP29 GNG10 CHMP2B RAP2C ARMC8 SPAG9 CHSY1 PGRMC2 FH SEC31A IL6ST U2SURP PAOX SEC23A ARFGAP3 NEK7 HSPB3 CHN1 ELOVL6 ITGA6 TNIP3 DKK3 PSMC6 TEAD3
SH3BP2 SNX16 RANBP9 EVI5 SNRNP27 PPIA AZI2 RCN2 MBD5 ZZZ3 ACTR2 PSG3 RBMS1 ATP10D BACH1 ANAPC10 FBN2 LRRC2 MAP3K5 CEMIP BMP2K AFAP1 C6orf62 IL15 TUT7
VNN1 CLK1 PDE10A FANCE GADD45A EIF3M FLI1 ERAP1 TMEM47 MARCHF7 SPAST NFYB ZNF217 LRRN3 ARNT2 ASPH TRPC4 LMAN1 FLOT1 PSG7 SOCS6 NT5C2 ACTL6A ZEB2 TM4SF20
ZNF174 HAUS3 COMMD8 MAP4K3 DST POLR3G CDK17 TRPC1 EIF5A2 BAG2 DIPK1A MAD2L1 SHCBP1 DTWD1 AMPD3 ABCA5 SENP7 TNFSF4 ZNF23 HOXD3 HSPA13 UBOX5 NDUFA6 PSTPIP2 PSG9
TPM1 MAP4K5 PSG5 TMEM267 TBCE TRIM8 DNAJB14 TGFBR1 CCDC40 HDGFL3 RAB4A MORF4L1 TNFAIP6 SUCO CDC27 C5orf22 GTSE1 ITGB1 PDIA6 WT1 B3GALT2 SERPINB2 TAX1BP1 ARSJ SRSF11
APOBEC3G RPL36AL CUL2 TBC1D8 APP ZFAND5 CEP192 TRIO SEC24D EIF5B MRPL19 NRP1 UFL1 PTX3 CH25H RBM12B DIRAS3 PIGK DYNC2LI1 TMED7 SOAT1 SOD2 PLK2 C1D NME7
SF3B1 MEX3C ZNF451 SPATA7 RPL23AP7 CEP290 CLIC4 TTC13 CMKLR2 DNAJB4 TAF1B PPM1B WDR44 MFF WDR11 ANKRD12 PHF3 UBE2V2 THAP10 CRCP ADAMTS13 ACVR1 COPZ2 FRG1 CCNT2
ATG2B KLHL20 SMG6 SACM1L UBE2D1 MOB1A BEX1 RIOK3 PTGER4 SLC33A1 PPP1CB SMNDC1 ATP13A3 DBR1 RAD23B ACTR3 MAN2A1 POLI RND3 UGCG RWDD3 PSG4 ZNF287 CDC42BPA RAB23
GLRX SOCS5 ATP2B1 JMJD1C VCPKMT DNAJC10 MME ARK2N RCN3 TTC28 AKAP7 PRIM2 RECQL MGAT2 WNT5A CLCC1 DHX29 MIS12 COL5A2 UBR5 DAAM1 VGLL3 TRAPPC11 RNMT ZFX
SUCLG2 MEIS3P1 MLF1 CGRRF1 KIAA0513 ATP11B RAP1A EPOR YTHDF3 TM2D1 B4GALT5 LYPLA1 RB1CC1 PFDN4 TRIP4 DOP1A APOOL ATP2C1 SPPL2B SCP2 PICALM OTUD4 SLC12A8 GEMIN2 CEP112
SCAMP1 BST1 GLT8D1 PSG6 RPL9 ANXA7 MPPE1 SP100 CRIM1 PCNX4 TNIK

Gene set: GM133
